# actin cortical patch localization

Organism: Saccharomyces cerevisiae S288C
Source: Gene Ontology annotations
Aspect: biological process
Evidence codes: IEA electronic annotation; IGI genetic interaction; IMP mutant phenotype

Any process in which actin cortical patches are transported to, or maintained in, a specific location. An actin cortical patch is a discrete actin-containing structure found just beneath the plasma membrane in fungal cells.

Genes annotated directly (15):
- LSB5 (Lsb5p): involved in, IGI with YSC84 PMID:12388763
- CRN1 (coronin): involved in, IMP PMID:18177206
- BSP1 (Bsp1p): involved in, IMP PMID:12606027
- AFI1 (Afi1p): involved in, IGI with ARF3 PMID:18397879; IMP PMID:18397879
- YSC84 (Ysc84p): involved in, IGI with LSB3 PMID:19158382; IMP PMID:19158382; IEA
- VRP1 (Vrp1p): involved in, IMP PMID:8590801
- MYO3 (myosin 3): involved in, IGI with MYO5 PMID:18177206; IGI with LAS17 PMID:18177206; IEA
- MYO5 (myosin 5): involved in, IGI with MYO3 PMID:18177206; IGI with LAS17 PMID:18177206; IMP PMID:18177206; IEA
- LSB3 (Lsb3p): involved in, IGI with YSC84 PMID:19158382; IMP PMID:19158382; IEA
- RVS161 (amphiphysin-like protein RVS161): involved in, IMP PMID:8590801; IEA
- YEL1 (Arf family guanine nucleotide exchange factor YEL1): involved in, IMP PMID:18397879
- ARF3 (Arf family GTPase ARF3): involved in, IGI with PFY1 PMID:14668359; IGI with VRP1 PMID:17425670; IGI with LAS17 PMID:17425670; IMP PMID:18397879
- LAS17 (actin-binding protein LAS17): involved in, IGI with MYO3 PMID:18177206; IGI with MYO5 PMID:18177206; IMP PMID:18177206
- CDC50 (aminophospholipid translocase regulatory protein CDC50): involved in, IGI with ERG3 PMID:16195350
- RVS167 (amphiphysin): involved in, IMP PMID:8590801; IEA

Identifier: GO:0051666
Synonyms: actin cortical patch localisation; establishment and maintenance of actin cortical patch localization
Parent terms: is a cellular localization
